hypersensitive to iron deficiency
Caenorhabditis elegans, WormBase phenotype annotations

Animals exhibit detrimental responses to iron deficiency more readily than control animals.

Identifier: WBPhenotype:0002242
Parent terms: is a iron homeostasis variant

Genes whose perturbation gives this phenotype (1):
- hif-1 (Hypoxia-inducible factor 1;PAS domain-containing protein): (allele) WBPaper00040550
